Organism: Homo sapiens
Source: Enrichr library Cancer Cell Line Encyclopedia
Set type: genes highly expressed in a cancer cell line relative to other lines
Resource: https://portals.broadinstitute.org/ccle/home

Genes (102):
- CCDC184 (coiled-coil domain containing 184)
- ADAMTS5 (ADAM metallopeptidase with thrombospondin type 1 motif 5)
- ATG7 (autophagy related 7)
- USP40 (ubiquitin specific peptidase 40)
- LOC100506582
- NXPH2 (neurexophilin 2)
- THBS2 (thrombospondin 2)
- PTGIS (prostaglandin I2 synthase)
- ATP6V1G3 (ATPase H+ transporting V1 subunit G3)
- EVC (EvC ciliary complex subunit 1)
- GPRC5B (G protein-coupled receptor class C group 5 member B)
- SHC3 (SHC adaptor protein 3)
- MYRF (myelin regulatory factor)
- ARMC9 (armadillo repeat containing 9)
- PSG1 (pregnancy specific beta-1-glycoprotein 1)
- GDF5 (growth differentiation factor 5)
- IL6 (interleukin 6)
- RRAD (RRAD, Ras related glycolysis inhibitor and calcium channel regulator)
- SORCS2 (sortilin related VPS10 domain containing receptor 2)
- MPZL1 (myelin protein zero like 1)
- EPG5 (ectopic P-granules 5 autophagy tethering factor)
- HSPG2 (heparan sulfate proteoglycan 2)
- CHI3L1 (chitinase 3 like 1)
- ABI3BP (ABI family member 3 binding protein)
- THBS3 (thrombospondin 3)
- RGS7 (regulator of G protein signaling 7)
- IP6K3 (inositol hexakisphosphate kinase 3)
- COL8A2 (collagen type VIII alpha 2 chain)
- SLCO2A1 (solute carrier organic anion transporter family member 2A1)
- LRRN4CL (LRRN4 C-terminal like)
- POSTN (periostin)
- HPD (4-hydroxyphenylpyruvate dioxygenase)
- LOC100505758
- PID1 (phosphotyrosine interaction domain containing 1)
- TBX18 (T-box transcription factor 18)
- FBXO36 (F-box protein 36)
- LOC100506929 (uncharacterized LOC100506929)
- VPS13D (vacuolar protein sorting 13 homolog D)
- CFB (complement factor B)
- TCTN2 (tectonic family member 2)
- SBSPON (somatomedin B and thrombospondin type 1 domain containing)
- PSG3 (pregnancy specific beta-1-glycoprotein 3)
- CDH11 (cadherin 11)
- PARP3 (poly(ADP-ribose) polymerase family member 3)
- PAPPA (pappalysin 1)
- RETREG2 (reticulophagy regulator family member 2)
- CHPF (chondroitin polymerizing factor)
- HTR1D (5-hydroxytryptamine receptor 1D)
- CD200 (CD200 molecule)
- GPR176 (G protein-coupled receptor 176)
- CCR3 (C-C motif chemokine receptor 3)
- CRB2 (crumbs cell polarity complex component 2)
- MRAP (melanocortin 2 receptor accessory protein)
- HTR2B (5-hydroxytryptamine receptor 2B)
- C1R (complement C1r)
- CNTN3 (contactin 3)
- WNT2B (Wnt family member 2B)
- PSG2 (pregnancy specific beta-1-glycoprotein 2)
- PEAK1 (pseudopodium enriched atypical kinase 1)
- VTN (vitronectin)
- CDH4 (cadherin 4)
- PKD1L1-AS1 (PKD1L1 antisense RNA 1)
- ATG9A (autophagy related 9A)
- GALNT13 (polypeptide N-acetylgalactosaminyltransferase 13)
- ALDH1A2 (aldehyde dehydrogenase 1 family member A2)
- TMEM43 (transmembrane protein 43)
- ADGRG7 (adhesion G protein-coupled receptor G7)
- PSG5 (pregnancy specific beta-1-glycoprotein 5)
- LOC100506941
- ENTREP2 (endosomal transmembrane epsin interactor 2)
- MC5R (melanocortin 5 receptor)
- PDE10A (phosphodiesterase 10A)
- TNFSF18 (TNF superfamily member 18)
- LOC541472
- KDR (kinase insert domain receptor)
- PIEZO2 (piezo type mechanosensitive ion channel component 2)
- PCDHB13 (protocadherin beta 13)
- LOC100652765
- STK25 (serine/threonine kinase 25)
- PSG4 (pregnancy specific beta-1-glycoprotein 4)
- MROH2A (maestro heat like repeat family member 2A)
- LRRN1 (leucine rich repeat neuronal 1)
- PNMA2 (PNMA family member 2)
- SIPA1L3 (signal induced proliferation associated 1 like 3)
- GFRA1 (GDNF family receptor alpha 1)
- HCN4 (hyperpolarization activated cyclic nucleotide gated potassium channel 4)
- PSG9 (pregnancy specific beta-1-glycoprotein 9)
- NPPB (natriuretic peptide B)
- PICSAR (P38 inhibited cutaneous squamous cell carcinoma associated lincRNA)
- APOBEC3D (apolipoprotein B mRNA editing enzyme catalytic subunit 3D)
- MGARP (mitochondria localized glutamic acid rich protein)
- BMPER (BMP binding endothelial regulator)
- PSG11 (pregnancy specific beta-1-glycoprotein 11)
- SOD2 (superoxide dismutase 2)
- ANKRD30B (ankyrin repeat domain 30B)
- CEMIP (cell migration inducing hyaluronidase 1)
- CSRP3 (cysteine and glycine rich protein 3)
- SULF1 (sulfatase 1)
- TRIM58 (tripartite motif containing 58)
- PDE5A (phosphodiesterase 5A)
- COLEC10 (collectin subfamily member 10)
- AQP11 (aquaporin 11)

Gene list: JL1 PLEURA
